# Terminal filaments (tfs), Ovary

Organism: Drosophila melanogaster
Source: singleCellBase
Tissue: Ovary

Markers, PMID 31919193 (3):
- Dh44-R2 (Diuretic hormone 44 receptor 2)
- en (engrailed)
- hh (hedgehog)

Papers: A single-cell atlas of the developingDrosophilaovary identifies folliclestem cell progenitors
